Set: PMC10247733-41408 2023 863 MOESM2 ESM.pdf-439-SALL1 SALL1
Species: Homo sapiens
Database: Enrichr library Rummagene transcription factors
Study: PMC10247733
Set type: gene sets mined from supplementary tables of open-access papers
Resource: https://rummagene.com/

Genes (18):
SAMD3, SAMD1, SAMD4B, SAMD7, SAMD4A, SAMHD1, SAMD12, SAMD13, SALL4, SAMD15, SAMD10, SAMD14, SALL3, SAMD11, SAMD8, SALL2, SAMD9L, SAMD5
